# microtubule depolymerization

Organism: Dictyostelium discoideum
Source: Gene Ontology annotations
Aspect: biological process
Evidence codes: IBA biological aspect of ancestor; IDA direct assay

The removal of tubulin heterodimers from one or both ends of a microtubule.

Genes annotated directly (3):
- kif10 (kinesin family member 10): involved in, IBA
- kif6 (SAM domain-containing protein): involved in, IBA
- kif9 (kinesin family member 9): involved in, IDA PMID:23161062

Identifier: GO:0007019
Synonyms: microtubule disassembly; microtubule shortening
Parent terms: is a microtubule polymerization or depolymerization; is a protein depolymerization; is a supramolecular fiber organization
